Organism: Macaca mulatta
Source: Gene Ontology annotations
Aspect: cellular component
Evidence codes: IBA biological aspect of ancestor; IEA electronic annotation

Genes annotated directly: located in, IEA (16):
TNKS2, DYRK3, CEP85L, NEDD1, LCK, BBS9, NEK1, RAC1, PCM1, TNKS, CEP152, TCP1, KANSL1, HOOK3, CEP85, BBS4

Genes annotated directly: is active in, IBA | located in, IEA (4):
CEP192, DYNC2I1, NIN, CDK5RAP2

GO term: pericentriolar material
A network of small fibers that surrounds the centrioles in cells; contains the microtubule nucleating activity of the centrosome.
Identifier: GO:0000242
Parent terms: is a cellular anatomical structure; part of centrosome
